Organism: Mus musculus
Source: MSigDB 2026.2.Mm, GO biological process

Members (37):
Cd44, Socs5, Hmgb1, Il4, Tnfsf18, Runx1, Foxp3, Pf4, Runx3, Cd274, Zbtb7b, Lgals9, Smad7, Twsg1, Tarm1, Zc3h12a, Loxl3, Il2, Bcl6, Lgals1, Xcl1, Irf1, Rc3h2, Il4ra, Cd69,
Arg2, Stat5a, Tnfsf4, Ascl2, Rc3h1, Vsir, Jak3, Anxa1, Tbx21, Hlx, Cbfb, Zfp35

Gene set: GOBP_NEGATIVE_REGULATION_OF_CD4_POSITIVE_ALPHA_BETA_T_CELL_ACTIVATION
negative regulation of CD4-positive, alpha-beta T cell activation
Exact source: GO:2000515
